Organism: Homo sapiens
Source: Harmonizome dataset JASPAR Predicted Human Transcription Factor Targets 2025
Set type: transcription factor
Association: target gene-transcription factor associations predicted using known transcription factor binding site motifs
Measurement: association by computational motif search

Genes (2500):
SYCE3, H4C15, TSPYL2, H3C7, SLC39A13-AS1, EMC10, NLRP4, IL25, PRKD2, GALP, PGK1, USP37, SPRR1A, TTLL8, PRKCA, H2AC11, PNKD, SLC38A1, FYCO1, OPN1MW3, PABIR2, ATP7A, RANBP17, GRK2, C4B,
C4A, TCP10L, OR4C5, EEF1AKMT3, TFPI, CHRNG, SYNGAP1, SERPINB8, CD1E, TRIM26, NPRL3, MYZAP, PGAM4, AWAT1, PAPPA, FGF13, SEC14L3, CNOT9, OR52K2, EML6, ELP3, OAZ2, TOMM40, YPEL4, HOMER2,
FMO4, MPG, FLAD1, APOA1, GGT6, ASB17, AGXT, OTULIN-DT, PCDH10, IFNA14, CYP2C19, OR4D6, STAP2, TTLL10, SHBG, NCF4, MAP4K5, SSMEM1, COPS3, PLPPR2, ZNF331, PGAP3, EPS8L1, SLC35G5, FITM2,
POTEB3, OLFM4, STRA8, GALNT15, SFTPA2, IL9R, KCNK16, ADNP2, LGALS14, OR10K2, CAMK1, TAC3, IL23A, CD27, UNC45B, KHNYN, GNPDA1, SUN2, DNAL4, CEACAM21, SPANXA2, ACADM, GOLGA8B, UBN2, KL,
OR56A5, NEK2, STPG3, MEIOC, THOC2, LRP12, GRAMD2B, CFAP43, LDB2, PRAMEF26, COX17, CYSLTR2, STK16, DNMT3L, NECTIN3, TMEM123, POLR2K, RIBC2, SMC1B, TRIM6-TRIM34, DUSP22, CRELD2, GKN1, TRIM49D2, ADGRA1,
OR8U3, SPATA6L, CCDC120, TRIM59, OR2AG1, SCGB1D1, HNRNPCL4, CASP7, ATP23, MED27, FIBCD1, ALOX5AP, POLGARF, PDE8B, HAGHL, SPRR2E, HRNR, LIPF, ITPA, OR5B21, IGFL3, TMPRSS13, PTMS, ENTPD7, ATP8A1,
LTV1, PRPF39, ALDH6A1, CALB1, PFN2, PPAN-P2RY11, PM20D1, PPARGC1B, PSMA3, DEFB121, BZW1, IL17RD, KRTAP9-7, SMIM24, RDH13, CDKL2, PLK5, CYP3A7-CYP3A51P, CMTR1, CSGALNACT1, SPACA5B, AAMP, CCL14, SMOX, GPR42,
SPINK1, POLRMT, DYNLT5, FAM234B, TCF7L2, SLC4A2, MGAT4A, SEC24C, TCEAL1, VNN1, PCDHB7, RHAG, ATP5MC3, PRKG2, SAP30BP, RECQL5, CCDC148, PKP4, CABLES1, MRRF, HSD3B1, PRDX5, NR2C1, ZNF221, PRRG1,
TMEM259, TINAGL1, COLEC12, NATD1, UCN, OR8G3, CYP2C9, SLC24A5, FANCD2, DNMT3B, NTS, CPLX4, MED12, SBNO2, CRIPTO3, MESD, CROCC2, UHMK1, CFAP74, CATSPERB, TSKU, SYN1, HDAC6, BPIFB2, GTF2IRD2B,
PPARA, ECHDC2, SLC36A1, GCSAML, LIG4, ACOT1, PRR3, AIF1, OR6M1, MDFIC, IL13RA1, FMC1-LUC7L2, TBPL2, KLC3, CMC4, SACM1L, ATF3, GBA3, CHST11, SPATA1, ALPP, INSL4, RASSF3, OR5M11, PRAMEF11,
PRAMEF4, IFNA7, SPAG16, MYOZ1, P2RX7, PRSS16, TTI1, RPRD1B, ATOH8, RRH, IRAG2, ZNF396, XTBD1, RNF223, FHL2, GLB1L, ZCCHC17, SNRNP40, ZNF441, MPZL1, SLC16A9, ARTN, SLC7A4, MAGEA11, PHF5A,
ATN1, OR10S1, ARMCX5-GPRASP2, IGF2, SYCP2, PEMT, GABBR1, CMKLR1, SLC9A5, CALM3, UGT2A2, CLRN2, SMAP1, TACR2, ATP5F1B, ARL10, OR51V1, VDAC2, UTS2, ARHGAP18, KLHL8, NEGR1, AASDHPPT, BLVRA, PPT2,
IQGAP2, TMEM8B, ZFHX3, ZNF486, PCDHGB4, SUGP1, HPCA, PDE5A, SH3D19, CARD11, VGLL2, CDH24, GRAP2, CEP295NL, TCF21, RNFT2, SPRING1, CCDC172, ZNF260, FOXR1, NHP2, DBF4B, MLST8, SOFU1, FBXL15,
APOA2, OR7G3, RPL39L, LSM14A, NANOGP8, HSD3B7, RFX3, KCNMB3, HECW1, MCM10, METTL14, ZNF224, PNMA5, NXPH4, LGALS16, RIMBP2, CSNK2A2IP, POLR1B, OR1N2, ZSCAN18, PHTF1, GJC2, NFKBIL1, CRYM, HS3ST4,
CYP2B6, SPANXD, ACKR4, TRIM21, BBIP1, COX7A2, NFE2L3, FXYD6-FXYD2, VWA2, EPS8L2, HTRA2, ZNF85, PRRT2, DUSP16, TUBAL3, TTF2, GALNT3, UBAP2L, EBNA1BP2, C5AR1, LGALS12, SSH2, BAAT, MOGAT2, CCDC70,
NANOS3, MUC15, SMLR1, HOOK2, CADM4, IFNA10, GNG14, ZNF574, GRIK5, FSIP1, RBMY1D, ZSCAN21, SCAF1, RRAS, NFYC, KRT7, SSR4, ADIPOQ, MAPRE2, TSLP, GOLGA8G, ICAM2, CTTNBP2, LRRC53, RPP30,
TINAG, PRSS56, HSD17B8, MAP2K5-DT, LTB4R2, LTBR, NOPCHAP1, STK4, FUT6, UNC5B, MYPOP, BCS1L, ZDHHC8, LIME1, FAM162A, ACY1, GRIA4, HBB, NAA15, POPDC2, SLC25A23, PGM2L1, UBL5, FAM120C, ZRANB2,
OAS1, POLR3C, RNF115, IRF9, RCAN1, KLK14, IGSF21, GUCY2C, RAD51AP1, FERRY3, HLA-DMA, MCOLN1, BPY2C, RBM3, TXNL1, SP2, MBNL2, PSKH2, TRUB1, SYNGR4, TMEM143, SLC30A4, NDUFAB1, MRPL37, NT5DC1,
SUPT6H, MX2, SMAD4, ENDOU, LONP2, CDK5, RBM18, PRR14L, PPM1B, PON3, PINX1, SERPINC1, PSORS1C2, SGK3, GBP4, LPCAT3, MINK1, DRAXIN, SMOC2, F5, PHLDB3, EIF3A, GAL3ST3, ETDB, STAT5A,
CA5A, TRMT112, ADAT2, PEX3, MYCN, CT45A10, OCRL, FKBP15, VCL, SLC5A8, GDNF, CCL23, TSPAN32, COL17A1, ZNF35, PLA2G12B, PGP, TMED5, OR4F29, OR4F21, OR4F16, PTGES3L-AARSD1, PTGES3L, RUNDC1, RBKS,
SASS6, TRMT13, ZDHHC22, CRYAB, UBC, ALDH3A2, EFCAB8, SPANXN3, ZNF546, TRMT11, C1QTNF7, ABHD13, OR4C46, TSHB, OR10G4, CA9, RAB13, TNS2, WBP1L, CSTPP1, SETMAR, CD79A, BHMT, IL3RA, CARM1,
RMND1, DCPH1, NEB, GDF3, PINK1, GJB6, STK24, KCNH8, EPS8L3, PLA2G4E, FAM135A, SMURF1, HEATR5B, BPY2B, BPY2, CXCL13, MRPL36, NRP1, PBK, PIM3, DBT, GNAT2, FAM110D, FRMPD4, CAPZA2,
OR10AD1, NOL12, PDCD1, LHCGR, PARVB, VWA5B2, ALG12, PTPRU, SPINT4, SFTPA1, LGALS3, SRF, HSPB2, OR13C5, S1PR4, COL11A1, TMEM202, LARP1B, ANHX, ELF5, GBP1, ENY2, BHLHA9, PSME1, CHRDL2,
USF3, AIFM2, TRIM54, SNAPC1, JTB, MAGED4, TCEAL6, SAXO6, APOC3, PRICKLE1, MAGEA2B, ZRSR2, MFSD11, C1QTNF4, ZNF605, CHFR, ANTXR1, SUCLG2, SUGT1, TOP1MT, LDLR, PDE4C, AGA-DT, SAMTOR, ATP2A1,
POLR2H, IL12B, SMIM12, LINC02610, PEF1, PCDHA10, ABI2, NAPG, TACC2, MAML1, NBPF12, TMEM217, TMEM217B, IFT122, MPP3, IL18RAP, EHHADH, EPAS1, PIGT, SELENOP, HAT1, LOXL2, LRRC70, OR1E1, DTX3L,
PAGE4, CTNNB1, TMOD3, SRR, WRAP53, OR4F6, PYGO2, NAXD, CYSLTR1, PPP1R12C, SH3RF2, BOLA3, MINAR1, NEFM, RIMOC1, SERPINB3, SERPINB4, ITGB5, FARSA, GXYLT1, PRODH2, RNF31, TRNT1, CHL1, LRIF1,
LAS1L, KCTD17, TECRL, PTTG2, WFDC13, FFAR4, CNOT4, ZNF142, ERGIC3, PDZD2, OR5D18, DUSP12, SLC4A3, CFH, ACTR1B, RPL38, MAU2, ZNF101, ZBTB38, CCDC25, MYO1E, TPRN, KIF4B, OR5M8, WARS2,
FAM221B, LRP5, NLRP10, ACSM4, CTNS, SHPK, METTL6, CEP164, SALL4, BASP1, PRR23D2, ABHD12B, HIBADH, AMBRA1, FCN1, CCDC18, CD53, SLC39A1, FMR1, TLCD1, KATNAL2, MPC1L, RIPPLY1, TLR10, TMOD4,
SLC23A3, CHRM3, SLC9A7, TM4SF1, ARMCX4, EYA1, CAMK4, NOSTRIN, OR2A4, ALDOC, PAIP2B, TEX36, FAM237A, ZC2HC1A, FBXO6, TAOK2, DOLPP1, ANKRD42-DT, HUS1, ENOX2, FBXO4, SHOX, TOPBP1, OR51B4, FBXO34,
TAF1, STEAP2, KRTAP22-1, MYDGF, RNF8, CEP70, TNFSF13B, LIFR, MUC22, IL1R2, FOXP3, KRABD4, HSD3B2, INHBE, TRIM72, ZNF445, UFD1, CDCA5, ZFPL1, CREM, CUL2, PDPN, EIF4E, LRIT2, PDGFC,
STX1A, UQCRB, NPRL2, PEA15, PCDHB11, DLGAP5, CETN3, LSR, OR11L1, ARHGEF7, SCN2A, TAS2R16, OR2T35, PIK3CA, DNAI1, SLC35G3, NFE2, COPZ1, LPL, KATNB1, TAS2R46, LEPROTL1, CYP19A1, F13B, PKHD1,
ANKS6, PCMTD2, UGT2B17, ERVFRD-1, NUDT10, ACTR6, DNAJC5, FBXO10, NELL2, FBN2, RNF169, KRTAP24-1, ODAM, SPANXA1, UQCC1, HSPB3, B3GLCT, MUC1, IL37, TLX2, SCYGR10, KCNC3, ELP4, IMMP1L, TPCN1,
DRC10, RFXAP, G6PC1, KRT4, SDHAF4, CLEC4F, KLKB1, CDH20, TRPC6, PACRG, PCDHGA5, PID1, SPATC1, CHRNA6, MUCL3, USHBP1, PARP14, PILRB, KANK2, ALDH5A1, PECAM1, FAM111B, PRSS58, ROM1, SNRNP48,
PIGV, IMPDH1, LENEP, AUP1, FBXO38, TCN1, FBF1, BAZ2B, TAS2R19, MALL, SCGB1D2, CD320, RGL4, MRPS6, NAIP, SCN1B, GJA1, PTPRA, DACH2, FREY1, CCNA2, KRT77, ADD3, NKPD1, TEX261,
SYNDIG1, SPAM1, PRR5L, DPCD, LACC1, GDF15, ENTPD1, ELMO2, GKAP1, GGCT, MICA, ATP5PO, CRLF2, S100A7, PAEP, NREP, ANGPTL8, SRRM5, CTRL, CPB1, BMX, OR1D2, TCHH, VCF1, AGRP,
PHF3, WDFY1, ZNF133, MOCS1, PHF12, POLL, ZNF891, ZNF10, MPZ, PABIR3, UBE2W, JDP2, FAM219B, OR2A25, TET1, USO1, CFAP73, MMP25, EPN2, PIAS4, ZNF665, SMIM30, SMR3B, OR4P4, DNAH3,
OTOR, CCNE1, REEP4, APELA, PVALEF, TMEM178A, TCF23, VSIG2, OR2B6, B3GNT7, ZNF34, PTP4A1, CHMP4B, MMD2, MXD1, TMEM31, TNK2, CFHR5, LOXHD1, ANKRD35, TSPAN18, RNASE8, SUOX, KRT24, LIN52,
TTL, EAF1, CEACAM16, FASTKD3, FOLR2, MRPL39, NEK6, TBC1D3I, PAF1, MYF6, OR6B1, CCDC191, ACOX3, SCYGR3, SGCB, DCP2, USP32, FCMR, HIVEP2, CANT1, PCDHGC3, IDH3B, UFM1, IDH1, CLK3,
STK38, CNIH1, SLC38A6, TRMT5, RUNDC3A, HDAC3, RELL2, ASPHD2, GTF2I, POLR2I, KCNK2, POU1F1, LRTM3, PPM1D, FXR2, ACCSL, ADAMTSL3, UCP3, OBP2B, PPARD, ANKRD40CL, PMPCB, CLDN10, PGLYRP4, ADPRH,
CNTNAP1, MPND, DTX4, IQCF5, DTX3, HNRNPCL1, HLX, WBP2NL, ERC2, HERC3, HSD17B4, AIDA, TSPAN8, COG6, NLN, LIPE, FGF10, TAGLN2, VAMP7, FLG2, ERH, GLRB, IL24, ALPK2, GCLC,
PDE4DIP, LIMD1, GDAP2, CENATAC, CEACAM19, SERPINB7, CELF3, MFSD2A, GLT6D1, RPSA2, TPPP2, CEP44, GNG11, COL4A2, RFLNB, MAP3K15, SESN3, LIMS3, CTDSP1, PRR13, RTN4RL2, LACRT, TGM4, GNRHR, ZNF395,
CYP2C18, PTP4A2, DDI2, MTG2, GABRB2, NDUFB8, PTRHD1, HMGB1, LRRC15, PRMT9, OR10D3, GUCA1C, CSNK1G3, LANCL1, PRR5-ARHGAP8, ASF1A, POLH, SPRTN, A1BG, RETNLB, PHF24, IFNA5, ANKS4B, RHBDD1, IFNA17,
LSMEM1, TMEM106A, TBX19, PRAME, PLET1, LYRM1, OR8B4, DIRAS3, ENO2, CPED1, CMTM3, ERICH4, AMY1B, KRTAP9-3, SLIT3, GAGE12B, ALOX12B, MTARC2, GK, SLC12A6, TESK1, NCOA5, KLK1, CRB2, RBL1,
AVIL, SPEGNB, MINDY4, CCL21, GIMAP4, SLCO1B1, SNAP25, CHAMP1, TXNDC2, KRTAP19-7, SRL, HADHB, DMAP1, RBM7, DEFB118, KCNH6, KIF24, H2BW1, ZNF212, CDX1, TYR, FPGT-TNNI3K, OSTN, MTMR9, GOLGA8T,
GOLGA8J, HNF1A, DACH1, TAAR5, PROK1, KIRREL3, OR2G6, TIAM1, PXDNL, PMEL, GOLGA6A, VILL, FBXL12, TTC31, TPGS1, EFEMP1, CACNA1F, CEBPZOS, LPIN1, OR2J1, LRRC3B, LGALS4, PTPRC, ASNS, CCDC66,
GAST, ATP10A, RGSL1, CD33, CCNI, ZNF761, ZPLD1, PSENEN, MAP4K2, FCAMR, RALYL, BFSP2, OR6C70, PPCS, PDE7B, SPRR3, TAS2R9, GLI1, RBBP5, DEK, NCR3, ERAP2, ZCCHC3, TGIF2, RAB3IP,
EXO5, DMXL2, SAA2, TTLL3, CHAC2, AFF1, POFUT4, WASF3, TXNDC12, RCAN2, ANKRD13A, C1QTNF9, IGF1, NANOS2, IL22, MOCOS, TRAPPC8, ANKRD45, ZNF816-ZNF321P, ZNF816, ETNPPL, PITRM1, ITGAX, SLC13A4, SYT8,
PAN3, APBA2, DUT-AS1, PCDHB9, HIPK4, PMF1-BGLAP, HMOX2, KPLCE, CIZ1, CD1C, AHCYL1, SLC22A24, POLD1, RRP12, MLXIPL, SLC30A3, DNAJC5G, ZFYVE9, RCN1, NFIA, AAK1, SNRNP35, FBXO27, MARVELD3, OR5A2,
DHCR7, STMN3, PWP1, IGF2BP2, IL33R, IL18R1, OR51I1, POU3F4, FBXL19, ALX1, MTX1, RORB, CACNG8, GOT1L1, ZNF66, DESI2, SERPINA7, GSC, TRAPPC6B, NUDT2, IL7R, DPYD, CPT1B, SIRT7, LIF,
ADGRV1, NEXN, GAB4, LARGE2, GPR179, SOCS2, CHMP1A, SPATA33, CCL15, KRTAP26-1, COLEC10, MROH7, CAV3, SMIM26, BCAT1, SLC25A35, SMIM33, INSL3, SCGN, SLC11A1, LDHB, KCNC4, MMAA, PNLIPRP1, ETFB,
GLRX2, MAP7D1, P2RX1, SIGLEC11, FCAR, TWF1, PRDM13, BCL2L2-PABPN1, TBCE, CCDC141, CYP21A2, MGST2, BBX, PRAMEF18, MYRFL, SLC38A3, LLGL1, SH2D4B, SLC22A14, SFT2D3, ENTREP1, GSG1, SPRR5, SFTA2, SCGB1A1,
TEN1, PLCG1, ELF3, SMTN, MANSC1, SLC23A1, EPHB6, ATP13A4, ARIH1, OR5AN1, AMT, AGFG1, ITGA6, PLA2G2F, GTF2H2C, TSC1, CT47C1, OR13C9, BPNT1, ABCC2, CCR7, RGPD4, OR5D14, NFXL1, ACD,
FUNDC1, CCNB3, PRAMEF19, USP51, GLIPR2, VMO1, VPS39, RERG, WDR17, TXNDC8, EIF4EBP3, PLEKHG4, H2BC1, OR52H1, PLGLB2, PEG10, SGCE, B3GNT2, MTA1, ACSM3, STOML3, L2HGDH, GIMAP1-GIMAP5, AMIGO2, SP140L,
OR8D2, PPP1R14D, OR5M10, MRPS11, MRPL46, KRTAP3-3, ITFG2, RNF148, VPS13A, CHI3L2, NEUROD6, RGS22, OR13C2, ZNF615, POU4F3, PHB2, EMG1, CMTM7, EPB41L1, NAGLU, WDR7, PARM1, HIKESHI, XIRP2, NDST1,
DNASE1L3, DEFA1B, DEFA3, DEFA1, MRPL11, TREH, MEST, SLC5A9, IGLL1, MINDY1, PRUNE1, TNS4, NDRG1, SYP, NUDCD1, EEF1AKMT1, ZUP1, NDUFS6, E2F8, GGCX, MMRN1, RGS5, VIT, VASP, CBLL1,
SYNE2, SLC37A3, JPH2, MKNK1, MOB3C, LINC02762, FDXR, OAZ3, MOG, PRCD, OR12D1, LCE3A, MYLK2, TNFRSF6B, H2BC18, IL17REL, TNKS2, SULT1A2, MYOM3, CDC26, PRPF40A, LHB, KLF6, C1S, OSBPL7,
ADCY10, MAMLD1, UQCRH, ASF1B, TGFBR2, IQCN, SSBP1, CCDC68, RUMY3, REXO2, SAXO4, KRTAP9-6, CLDN2, HSPA1B, TMEM207, IDS, RD3L, SCCPDH, MUC19, ARHGEF6, SKIL, ITGAL, MAP2K6, MS4A12, TFF3,
GOLGA6D, GOLGA6B, HS6ST2, CARD14, USP17L7, CFAP70, DDC, SNCA, SLC26A9, MLF2, GTPBP8, ST3GAL2, PCCB, MCRS1, PRPF40B, CYP11B1, KBTBD8, ACADS, KCNF1, CMTM5, CA4, TRIM23, MRGPRD, WDR25, SS18,
ADAMTS14, SOX10, PRSS3, SEMA4G, ASCL1, GPATCH11, SRCAP, SCOC, OR5F1, ASS1, SLC45A2, PLRG1, CPZ, OGFR, PCDHA12, DQX1, DRD5, MCTP2, ARHGEF12, AMACR, MRPL14, GMPPB, RYBP, NLRP6, STYXL2,
UBXN11, IL9, ALOX15, OR6A2, HTN3, MPC2, HTN1, IL5RA, DUXA, NVL, AGXT2, NRTN, AP3S2, AOC3, SCRN3, CIRSR, TNN, SYNPR, RASSF10, PHLPP1, RPS28, NDUFA7, RASSF4, PPFIA4, PARP8,
COL1A2, LPXN, ADTRP, OR10W1, HINT2, CMTR2, HTR1F, STXBP5L, TUBA1A, PCYT1B, ZNF239, TAAR1, MIA3, EIF3I, CDCA7, FAM170A, OR2L3, ETV7, EFNA4, EFNA4-EFNA3, SEMA4F, RPP21, FZD9, PIP5KL1, PWWP3B,
GSTCD, APOBEC3D, APOBEC3G, LHX9, ARHGAP29, CYP8B1, OR5AL1, CHRM1, BEND5, DAO, PCDHGB7, OR11H1, OR11H12, UMODL1, POU2F3, ACTMAP, SCYGR1, CORO1B, MAPK8IP3, FUBP3, NT5C3B, CDC45, CALHM4, ETV3L, LRRC66,
FAM76A, ZBTB48, COQ8A, MMP19, PALD1, EDEM2, POLR3E, TJAP1, ABHD17C, MAST2, CSPP1, FASTKD5, LXN, OR2F1, OR1E2, GJA4, TSSK2, PACSIN1, RACGAP1, TASOR2, MAP3K4, ABLIM1, TAS2R40, HORMAD1, TCAP,
DAW1, AMELX, ZNF614, AS3MT, RNF2, SLC25A15, OR2AJ1, ZNG1E, GNL3L, TAFA5, IFNA6, INTS7, DTL, STOM, NR3C1, SLC1A3, MTMR4, VCX3B, TRIM44, CT45A8, IL17F, LALBA, OGFOD2, HCN3, ZNF724,
AHSA1, COXFA4, OR2J3, LCE3B, ARID3C, ODF1, RBM22, ZBBX, BRCA2, ZAR1L, CCSER1, LNCOG, SPDYE14, ADH1B, H1-8, ECT2, MFSD6L, SPRYD7, PRRC2C, HPGD, ARHGEF26, ENTPD6, SULT1C4, DIAPH1, MYO15A,
OR10J5, SSH1, ZNF610, NOTUM, TMEM94, LRRC37A3, FAM131C, MIDEAS, S100A9, H1-0, SDE2, CACNA2D4, S100A4, S100A3, APOBEC3F, RAB12, RAI1, CLRN1, LZIC, NMNAT1, STRIP2, OR4C6, PLG, TFR2, OR2L2,
VTI1A, IMMP2L, TNMD, KLK13, ARID4B, NUB1, NIBAN3, CD274, ATP5ME, PPP1R2, ZNF479, IFITM2, SMARCE1, SPICP3, H2AC4, ANAPC4, GJB3, TAB2, NUP155, PEDS1, HSPA2, ADIPOR2, SPEM1, STC2, KLRC1,
ADAM28, ZNF197, DCST2, DCST1, GABRG1, SKAP1, ZNF562, PITPNM1, KLHDC8B, ENTHD1, FCHO2, HASPIN, TIA1, GK2, RNF135, SLC5A3, CLDN12, SYNGR3, MAPT, ARHGAP22, VPS11, ZBTB43, IRAK1BP1, CHST6, BBS5,
DIXDC1, AKR1C1, SLAMF7, S1PR3, BTNL8, HBG1, POTEC, TMEM63B, CRY2, FAM81B, ADAP2, TEFM, NEK8, PCDH20, NEK11, ZBTB33, SPNS2, SEL1L, ARMC8, BCL2L14, TCAIM, FNDC1, SIGLEC1, TSLIG3B, SLAMF6,
RASD2, STK11IP, KCTD20, PXT1, KCNIP3, ARMH1, REL, YIPF2, TIMM29, CHIT1, WDR26, PSMB8, GPRASP2, AMHR2, HS3ST3B1, MSN, EYS, TSNAXIP1, RANBP10, NOTCH2, ABCA13, G2E3, DNASE2, HHLA2, PAMR1,
VWA7, WDPCP, KAT7, KRTAP25-1, PCDHA8, SEM1, CCDC78, WSB2, ARRDC3, PDZK1, XDH, DMBT1, DYSF, ACSM2A, YWHAZ, RUFY4, IER2, STX10, NAT8, RLIG1, RNF103-CHMP3, CHRNA4, UEVLD, MISFA, SLC36A3,
SRRM1, FNBP4, ATXN7L2, ZNF821, CNTD1, COA3, H2BC13, KRT222, GLTPD2, OR8I2, MRPL13, CDRT15L2, CCR5, VSIG8, RO60, ATAD1, KLHL10, OR52K1, OR6T1, PIGR, ELOVL3, PGPEP1, COL26A1, BCR, CYYR1,
RPAP3, VCX, MICAL1, ZNF491, DMAC2, ASB4, BCOR, IFNA2, BPIFB4, FAM53C, ZCCHC9, SNRPN, LCE1E, PIGF, OR2L5, OR14L1, GOLGA8R, GOLGA8O, RSPO3, P2RY6, CALR3, NLRP11, CPHXL, LRTM2, SLC25A45,
MINAR2, SYT9, CPEB1, NUBPL, IL20RA, FBXW8, MXI1, SIRPD, PNPLA2, TP53TG5, MRFAP1L2, SEC63, PRKAR1A, PRKDC, MCM4, SHH, GML, DYDC2, RNASE7, PFDN6, CMTM2, SPDYE3, CCDC61, CASP9, DCAF17,
OCSTAMP, FMOD, REPIN1, FAM234A, MAP3K13, NHERF4, TAF11L14, SSTR4, TIAL1, CRIPT, MARK3, SMARCA5, CXCL10, MROH6, GTF2F2, GMNC, CHRNB2, DST, BEND6, FZD2, HINFP, PTPRQ, CSTB, AHSP, NRAS,
PRPF31, TFPT, NR0B2, MALT1, SNX1, CIAO2A, ACSL1, RBM33-DT, SFSWAP, PDAP1, SCYGR2, GGT5, BPIFA3, CLDN15, FLT3LG, L3MBTL3, SV2B, PLAAT4, RLBP1, PRTFDC1, ZFYVE16, PCDHA2, SHPRH, PRDM9, RSPH3,
SPTSSB, RFPL4B, NFASC, NIPAL4, ABCA9, CLDN19, CACNA1A, CSRP1, AP4S1, MOCS2, OR5W2, EXO1, PHF8, STH, COPS4, SIRPA, SRSF4, MFGE8, GCN1, CYLC1, EXD2, FKTN, SIRPB2, AARD, PARVA,
OPALIN, KSR1, P2RY13, TIMM10, MORN2, DHX57, OR5M3, KRCC1, APCS, P2RY12, IGFN1, DEFA4, OR11G2, ZNF23, GPT2, CD96, ZNF225, ANKUB1, GCFC2, TSPO2, DENND10, PKP2, IBSP, FOXO4, GRIK3,
OPN1LW, MTF2, TMEM67, GSTA1, NEURL2, MGA, NOAZFP, GNAI3, EVC2, LOXL1, SYNPO, ZNF839, EEF1B2, NDUFS1, B9D2, PAQR6, LHFPL1, MMADHC, MDH1B, FASTKD2, TRAPPC11, RWDD4, ACER1, GLYATL3, SPHKAP,
C1QTNF1, CEP152, GRIN2C, ARHGEF9, AKAP5, SNURF, MYL11, KRTAP19-8, SYT12, BMPR1A, NSFL1C, SDSL, FGF1, BCAM, KTI12, TMEM233, FAM25G, SLC18A1, MROH2B, OR52B6, ACTC1, INPP4B, LIX1, SLC37A1, KIAA1586,
TAF11L11, CDR2L, HMCN2, MTMR2, NDUFB11, ARHGAP6, ZNF385A, QPCT, ZNRF4, ESCO2, SPAG5, CIMIP2B, SLFN12, PFKFB2, ZNFX1, POU5F1B, ADSS2, NABP2, PCOLCE, NUP188, DOLK, SLC9C2, TMEM145, OR7A17, BCL2L11,
RBM15, ANGPTL4, PPP1R7, OOSP1, GIPC3, LCE4A, OR1A1, ASGR2, PCDHGA6, AFTPH, ATOH1, MRPL42, TTR, WWC1, TRPV5, PPRC1, MTRFR, PANX3, LRPAP1, GPX8, GSDMA, SMTNL1, SOBP, PDE6A, CXCR4,
GUF1, YIPF7, COL7A1, GPR150, MUC3B, TTC36, CYP4A11, SEZ6L2, SNX12, ZNF433, TM4SF4, OR2I1, CRISP2, TSNAX-DT, FGL2, REM2, ART3, RFC5, HTATIP2, HPCAL1, TMEM117, POMGNT1, NAPEPLD, IL13RA2, CEP85,
IQCF2, DTD2, CYBRD1, ZAR1, RANGAP1, YY1, TMPRSS7, LIPN, MYL10, PLXNB3, GPER1, ZNF267, ALDH3A1, ARSG, KRTAP9-2, LYPD8, CABP7, SLC12A5, PENK, CST5, SNX22, MTFR1L, INSL6, TMEM81, TMOD1,
METTL13, MED20, RORA, WFDC6, LEAP2, TEX13B, OR5H15, CDX4, CLCN2, SMOC1, HHLA1, SIX3, AGPAT1, LINC02268, COX20, RAB26, IQCJ, CCDC88B, CALML3, UMPS, UBXN10, COL15A1, EPRS1, RNF186, FOLR3,
TRIM2, PHF20L1, CSNK2B, OR5B3, MED12L, ZNF484, OTUD7B, PLOD1, PANK2, NLRP1, SMIM22, SEPTIN12, SERINC2, PPP1R16B, OPN1SW, ZNF341, HOOK3, GGPS1, LRRC28, TTC23, LDLRAD2, SEBOX, FLII, CIPC, HOXD4,
MROH9, SELENOM, TRPM2, OR4S2, TAAR8, ALG1L2, NECAB3, VARS1, OR2B8, PAX7, PRPH2, MICALL1, CCDC146, CALML6, PPARG, KLHL35, KRTAP12-4, THNSL1, CRIM1, RNASE9, TMEM139, GPHN, SERPINA6, TAF9B, LAYN,
OMP, CCNJ, ADH6, PABPC3, TLN2, SUN3, ECM2, TMEM60, FCHSD1, LNPK, BSX, SLC16A14, CYS1, AGAP3, PTAFR, R3HDM1, ZRANB3, FAM181A, AGBL2, OR4D2, OR2T3, ATL1, JAK3, AGTR2, RPL34,
HSPB7, TAAR6, TMEM134, ANTXR2, EDC4, CRACR2B, MRTO4, SLC35F4, OR2T5, PRAMEF7, NPPC, PCDHGA4, OR6X1, FA2H, DUOXA1, OR51S1, EID1, PATE3, TRA2A, LNX2, TYW1B, GRIN2D, TMEM102, BTN2A2, OSMR,
RRP15, DLEU7, ZNF678, GLMN, TBC1D3G, SYNJ1, CER1, ADH1C, OR5H1, ELL3, GCNT1, PRR23B, TBC1D10C, PCDHA6, ZBED6, ZC3H11A, KBTBD4, SCYGR5, PCDH18, RPL32, RPP38, OGDH, PHYHIP, FAM90A15, FAM90A20,
FAM90A5, FAM90A13, FAM90A14, MAGEA12, CSAG1, BATF, NUDT15, RPTOR, OR11H7, CCDC86, PRAMEF12, IP6K1, ZNF695, TMSB15B, TDRD3, OR10G3, TMED7-TICAM2, HERPUD2, OR11H2, CSF2, GABRP, RELA, MYORG, UXT, CCPG1,
PIERCE2, ZNF541, CA14, MED29, EFCAB7, PSD4, RPS4Y1, OCEL1, LZTR1, NSG1, PPM1G, ATAT1, MYEOV, ZNF426, RBMS2, CHSY3, UFL1, TFB1M, KRTAP20-4, CCM2L, RCBTB1, GJE1, CCSER2, SLC25A22, ARHGAP32,
AKAP6, AURKB, CABLES2, SPHK2, RPL18, SPAG11B, CLEC1B, TP53I3, SLC16A7, WDR45, GPANK1, PIGG, ZNF721, REC114, NLE1, TASP1, CYP1A1, PLA2G6, SERPINE3, PCDHGB1, PTPMT1, CELF1, NDUFS3, BNIP2, RAB43,
SPINK8, VPS35L, PLS3, MICAL2, FAM3C, WDR3, AGA, MEFV, NUP107, SIGLEC10, COL6A6, ASTE1, RAMACL, ECI1, HTR3E, PCDHAC2, TMEM41A, TH, UBE2E3, OR5B2, OR51F1, GPRC6A, DAZ3, DAZ1, ARHGAP42,
ZBTB12, TRNP1, ARHGAP12, VMA21, ST6GALNAC5, NOL6, OR8K1, BPIFA1, ODF2L, MOGAT1, RXFP4, EGFL8, ZDHHC12, CLEC3B, RBMY1F, RBMY1E, PADI2, ARHGAP36, UGT1A9, PFN1, RPL37, TMBIM6, FAM163B, SPACA5, TEKT5,
PRKRIP1, LMF2, FLACC1, RXFP3, PLS1, PDGFRB, SDC4, CCR3, UTP14A, SPAAR, BUD13, GRXCR2, TRPS1, TNFRSF9, VTA1, ATP1B3, RAB17, PSMA4, GATA3, TAS2R20, OR1J2, TSEN2, AGO3, SNX11, PRICKLE4,
SASH1, ZNF320, STPG4, GOLGA6L2, RDH14, GPA33, GATA6, APOL6, MTMR1, OR4C45, GALNT5, DNAJC16, PRRG4, HMGCLL1, RBCK1, PPP1R42, TAFA1, TIGD2, FAM13A, UBXN4, SARS1, SLC9B1, ZW10, DEFB4B, ZNF518B,
RPS10, RPS10-NUDT3, OR2W1, VWA3B, CST4, FKBP14, PLEKHA8, SEMA3F, LILRB1, NHEJ1, ABRACL, SOX14, TCEAL5, LRRC71, SIPA1L1, CTU1, ZSCAN20, FTO, ZNF691, PXMP4, ECHDC3, DENND2A, NCOA3, DYNC2I1, CDH17,
TREML1, PIAS3, TMSB10, WDR82, MUC4, TTYH3, AP5S1, ZFTA, DHDH, BRD2, ACTR3B, ZNF668, COL6A2, BFSP1, DSTN, SLC6A17, TEPSIN, CETP, WDR83OS, GLTP, ZNF99, PCDH7, GGA3, USP20, UGGT2,
PSTPIP1, SYNM, PXDN, RNF146, DEFB114, VCAM1, ANO10, SPINK5, GNA14, PCNX4, TREX2, ZNF19, SSB, SLC35G4, ZNF474, ZNF475, HDAC1, ZSCAN9, ABHD2, CAVIN2, MAGEB18, HAS3, NKX1-1, EXOC1, MSRB2

Gene set: PPARA::RXRA
Link: https://jaspar.elixir.no/matrix/MA1148.2
